Kinase: PIK3R1 (phosphoinositide-3-kinase regulatory subunit 1)
Species: Homo sapiens
Database: KEA3, PhosphoSitePlus 2021 library
Content: substrates from PhosphoSitePlus

Substrates (1):
AKT1
